Set: hsa-miR-638
Species: Homo sapiens
Database: Harmonizome dataset TargetScan Predicted Conserved microRNA Targets
Description: microRNA 638. microRNAs (miRNAs) are short (20-24 nt) non-coding RNAs that are involved in post-transcriptional regulation of gene expression in multicellular organisms by affecting both the stability and translation of mRNAs. miRNAs are transcribed by RNA polymerase II as part of capped and polyadenylated primary transcripts (pri-miRNAs) that can be either protein-coding or non-coding. The primary transcript is cleaved by the Drosha ribonuclease III enzyme to produce an approximately 70-nt stem-loop precursor miRNA (pre-miRNA), which is further cleaved by the cytoplasmic Dicer ribonuclease to generate the mature miRNA and antisense miRNA star (miRNA*) products. The mature miRNA is incorporated into a RNA-induced silencing complex (RISC), which recognizes target mRNAs through imperfect base pairing with the miRNA and most commonly results in translational inhibition or destabilization of the target mRNA. The RefSeq represents the predicted microRNA stem-loop. [provided by RefSeq, Sep 2009] (NCBI Entrez Gene Database, 693223)
Link: http://www.targetscan.org/cgi-bin/targetscan/vert_70/targetscan.cgi?mirg=hsa-miR-638
Set type: microRNA
Association: target gene-microRNA associations predicted using conserved miRNA seed sequences
Measurement: association by computational motif search

Genes (30):
NPAS4, STARD10, CCDC92, RIMKLB, PGK1, HP1BP3, MKLN1, LMO4, PAK2, MARCKS, EDN3, FRMPD4, EMILIN3, TPBGL, ISOC2, MYCL, SHPK, BRCA1, TSPAN1, SP8, BUB3, ZNF24, KDSR, KPNA6, SP7,
NOVA1, SENP1, SRSF1, EPHA7, TTC28
